Organism: Homo sapiens
Source: Harmonizome dataset GO Molecular Function Annotations 2025
Set type: molecular function
Association: gene-molecular function associations from curated gene annotations
Measurement: association by literature curation

Genes (16):
ADRA2A ADRA2C ADRB1 AKAP5 APLP1 ARRDC3 C1QBP GNAS GRK2 LLGL1 MAGI2 NEDD4 NHERF1 PDE4D RAPGEF2 UCHL1

Gene list: adrenergic receptor binding
Interacting selectively and non-covalently with an adrenergic receptor. (Gene Ontology, GO_0031690)
Link: http://amigo.geneontology.org/amigo/term/GO:0031690
